PMC6547541-13059 2019 1713 MOESM2 ESM.xlsx-PageRank UP-Unnamed 21
Homo sapiens, Enrichr library Rummagene signatures

Study: PMC6547541
Set type: gene sets mined from supplementary tables of open-access papers
Resource: https://rummagene.com/

Labelled up (95):
- PPP1CA (protein phosphatase 1 catalytic subunit alpha)
- USP2 (ubiquitin specific peptidase 2)
- RPS6KA5 (ribosomal protein S6 kinase A5)
- MYT1 (myelin transcription factor 1)
- HAX1 (HCLS1 associated protein X-1)
- TRIM6 (tripartite motif containing 6)
- LGALS9 (galectin 9)
- FZD8 (frizzled class receptor 8)
- TAF9 (TATA-box binding protein associated factor 9)
- GRB7 (growth factor receptor bound protein 7)
- ZFP36L2 (ZFP36 like 2 zinc finger CCCH-type)
- LGALS9C (galectin 9C)
- EAPP (E2F associated phosphoprotein)
- POU2F3 (POU class 2 homeobox 3)
- PTGIS (prostaglandin I2 synthase)
- NOVA1 (NOVA alternative splicing regulator 1)
- NR0B1 (nuclear receptor subfamily 0 group B member 1)
- TMSB4X (thymosin beta 4 X-linked)
- PSME1 (proteasome activator subunit 1)
- PAX6 (paired box 6)
- MEIS3P2 (Meis homeobox 3 pseudogene 2)
- VWC2L (von Willebrand factor C domain containing 2 like)
- ZNF414 (zinc finger protein 414)
- ELOB (elongin B)
- MLXIPL (MLX interacting protein like)
- PF4V1 (platelet factor 4 variant 1)
- SSBP3 (single stranded DNA binding protein 3)
- HSPA5 (heat shock protein family A (Hsp70) member 5)
- GMNN (geminin DNA replication inhibitor)
- RAB26 (RAB26, member RAS oncogene family)
- CTDP1 (CTD phosphatase 1)
- TSHZ1 (teashirt zinc finger homeobox 1)
- PF4 (platelet factor 4)
- ZFHX4 (zinc finger homeobox 4)
- PRKACA (protein kinase cAMP-activated catalytic subunit alpha)
- PHGDH (phosphoglycerate dehydrogenase)
- HLX (H2.0 like homeobox)
- RORB (RAR related orphan receptor B)
- ZNF697 (zinc finger protein 697)
- MEIS3 (Meis homeobox 3)
- DUSP26 (dual specificity phosphatase 26)
- TCF7 (transcription factor 7)
- F2R (coagulation factor II thrombin receptor)
- NCK2 (NCK adaptor protein 2)
- MEIS3P1 (Meis homeobox 3 pseudogene 1)
- TCF21 (transcription factor 21)
- INSM1 (INSM transcriptional repressor 1)
- PSMC2 (proteasome 26S subunit, ATPase 2)
- TWIST1 (twist family bHLH transcription factor 1)
- NANOS1 (nanos C2HC-type zinc finger 1)
- NGDN (neuroguidin)
- NUP93 (nucleoporin 93)
- NEUROD1 (neuronal differentiation 1)
- RGMA (repulsive guidance molecule BMP co-receptor a)
- STK40 (serine/threonine kinase 40)
- PHF1 (PHD finger protein 1)
- SLIT3 (slit guidance ligand 3)
- SRF (serum response factor)
- TBL1Y (transducin beta like 1 Y-linked)
- LDB2 (LIM domain binding 2)
- POLR2I (RNA polymerase II subunit I)
- MAPK8IP1 (mitogen-activated protein kinase 8 interacting protein 1)
- HYAL2 (hyaluronidase 2)
- TLE2 (TLE family member 2, transcriptional corepressor)
- TAGLN3 (transgelin 3)
- NKX2-2 (NK2 homeobox 2)
- MAP2K5 (mitogen-activated protein kinase kinase 5)
- NDN (necdin, MAGE family member)
- MAPRE3 (microtubule associated protein RP/EB family member 3)
- INS (insulin)
- NPM1 (nucleophosmin 1)
- SOX12 (SRY-box transcription factor 12)
- PHB2 (prohibitin 2)
- TLR4 (toll like receptor 4)
- YBX1 (Y-box binding protein 1)
- SERPINE2 (serpin family E member 2)
- PSMB5 (proteasome 20S subunit beta 5)
- SRY (sex determining region Y)
- TXN (thioredoxin)
- FOXP2 (forkhead box P2)
- TSPYL2 (TSPY like 2)
- NGF (nerve growth factor)
- PRKD1 (protein kinase D1)
- NR6A1 (nuclear receptor subfamily 6 group A member 1)
- HSF2 (heat shock transcription factor 2)
- NDUFA13 (NADH:ubiquinone oxidoreductase subunit A13)
- SNAI2 (snail family transcriptional repressor 2)
- FGF7 (fibroblast growth factor 7)
- HEY1 (hes related family bHLH transcription factor with YRPW motif 1)
- PIK3R2 (phosphoinositide-3-kinase regulatory subunit 2)
- NRARP (NOTCH regulated ankyrin repeat protein)
- LGALS9B (galectin 9B)
- TBL1X (transducin beta like 1 X-linked)
- TCEAL1 (transcription elongation factor A like 1)
- MEF2C (myocyte enhancer factor 2C)
